Organism: Schizosaccharomyces pombe
Source: Gene Ontology annotations
Aspect: biological process
Evidence codes: IMP mutant phenotype

Genes annotated directly (1):
- ubc8 (ubiquitin conjugating enzyme Ubc8): involved in, IMP (happens during cellular response to glucose starvation) PMID:35075549

GO term: negative regulation of mitochondrial fusion
Any process that decreases the frequency, rate or extent of merging of two or more mitochondria within a cell to form a single compartment.
Identifier: GO:0010637
Parent terms: is a regulation of mitochondrial fusion; is a negative regulation of organelle organization; is a negative regulation of developmental process
Regulates: negatively regulates mitochondrial fusion
